Relations of Homo sapiens NOX1 in curated interaction databases, through Pathway Commons

NOX1 interacts with ARHGEF7 (BioGRID) [PMID 16329988]; CYBA (BIND/DIP/HPRD) [PMID 12716910, 15322091, 19641494]; CYBB (DIP) [PMID 19641494]; FZR1 (BioGRID) [PMID 33306668]; KRAS (BioGRID) [PMID 30639242]; NOXA1 (BioGRID/HPRD) [PMID 12716910, 16329988, 20110267]; NOXO1 (BioGRID/HPRD) [PMID 12716910, 16329988]; PPP2R3B (IntAct/BioGRID) [PMID 28514442, 33961781]; RAB34 (BioGRID) [PMID 33961781]; RAC1 (DIP/HPRD) [PMID 12716910, 19641494]; RFK (DIP) [PMID 19641494]; RHBDD1 (IntAct/BioGRID) [PMID 28514442]; TBXA2R (IntAct/BioGRID) [PMID 32296183]; TNFRSF1A (IntAct/DIP/BioGRID) [PMID 19641494].